Gene list: rad51
Organism: Homo sapiens
Source: Harmonizome dataset GeneRIF Biological Term Annotations
Set type: biological term
Association: gene-biological term associations from literature-supported statements describing functions of genes
Measurement: association by literature curation
RAD51 recombinase. The protein encoded by this gene is a member of the RAD51 protein family. RAD51 family members are highly similar to bacterial RecA and Saccharomyces cerevisiae Rad51, and are known to be involved in the homologous recombination and repair of DNA. This protein can interact with the ssDNA-binding protein RPA and RAD52, and it is thought to play roles in homologous pairing and strand transfer of DNA. This protein is also found to interact with BRCA1 and BRCA2, which may be important for the cellular response to DNA damage. BRCA2 is shown to regulate both the intracellular localization and DNA-binding ability of this protein. Loss of these controls following BRCA2 inactivation may be a key event leading to genomic instability and tumorigenesis. Multiple transcript variants encoding different isoforms have been found for this gene. [provided by RefSeq, Aug 2009] (NCBI Entrez Gene Database, 5888)

Genes (84):
- RUVBL1 (RuvB like AAA ATPase 1)
- ATM (ATM serine/threonine kinase)
- BLM (BLM RecQ like helicase)
- BARD1 (BRCA1 associated RING domain 1)
- XRCC6 (X-ray repair cross complementing 6)
- XRCC2 (X-ray repair cross complementing 2)
- BRCA2 (BRCA2 DNA repair associated)
- RAD51 (RAD51 recombinase)
- APEX1 (apurinic/apyrimidinic endodeoxyribonuclease 1)
- NOLC1 (nucleolar and coiled-body phosphoprotein 1)
- FBH1 (F-box DNA helicase 1)
- RAD18 (RAD18 E3 ubiquitin protein ligase)
- MIR107 (microRNA 107)
- PARP1 (poly(ADP-ribose) polymerase 1)
- MCM8 (minichromosome maintenance 8 homologous recombination repair factor)
- MIR96 (microRNA 96)
- ATMIN (ATM interactor)
- TOP1 (DNA topoisomerase I)
- RAD51AP2 (RAD51 associated protein 2)
- AURKA (aurora kinase A)
- YY1 (YY1 transcription factor)
- RAD52 (RAD52 DNA repair protein)
- OGG1 (8-oxoguanine DNA glycosylase)
- ATRX (ATRX chromatin remodeler)
- IRS1 (insulin receptor substrate 1)
- RAD51B (RAD51 paralog B)
- MSH2 (mutS homolog 2)
- FEN1 (flap structure-specific endonuclease 1)
- MDC1 (mediator of DNA damage checkpoint 1)
- ABL1 (ABL proto-oncogene 1, non-receptor tyrosine kinase)
- TFAP2A (transcription factor AP-2 alpha)
- SYCP3 (synaptonemal complex protein 3)
- RAD51AP1 (RAD51 associated protein 1)
- ARL11 (ARF like GTPase 11)
- ATR (ATR checkpoint kinase)
- CREBBP (CREB binding lysine acetyltransferase)
- RAD54L (RAD54 like)
- E2F4 (E2F transcription factor 4)
- ERCC2 (ERCC excision repair 2, TFIIH core complex helicase subunit)
- RPA2 (replication protein A2)
- FANCD2 (FA complementation group D2)
- SPIDR (scaffold protein involved in DNA repair)
- AKT1 (AKT serine/threonine kinase 1)
- DCLRE1C (DNA cross-link repair 1C)
- MIR155 (microRNA 155)
- AGO2 (argonaute RISC catalytic component 2)
- GSTM1 (glutathione S-transferase mu 1)
- DUSP12 (dual specificity phosphatase 12)
- BCCIP (BRCA2 and CDKN1A interacting protein)
- RUVBL2 (RuvB like AAA ATPase 2)
- RAD51D (RAD51 paralog D)
- RNF8 (ring finger protein 8)
- BRIP1 (BRCA1 interacting DNA helicase 1)
- FIGNL1 (fidgetin like 1)
- RECQL5 (RecQ like helicase 5)
- CYP3A4 (cytochrome P450 family 3 subfamily A member 4)
- NQO1 (NAD(P)H quinone dehydrogenase 1)
- MCM9 (minichromosome maintenance 9 homologous recombination repair factor)
- H2AX (H2A.X variant histone)
- CASP3 (caspase 3)
- XRCC3 (X-ray repair cross complementing 3)
- IGF1R (insulin like growth factor 1 receptor)
- PALB2 (partner and localizer of BRCA2)
- MAPK1 (mitogen-activated protein kinase 1)
- BRCA1 (BRCA1 DNA repair associated)
- EP300 (EP300 lysine acetyltransferase)
- CHEK1 (checkpoint kinase 1)
- RAD51C (RAD51 paralog C)
- TP53 (tumor protein p53)
- PAXIP1 (PAX interacting protein 1)
- TGFB1 (transforming growth factor beta 1)
- HELQ (helicase, POLQ like)
- ESR2 (estrogen receptor 2)
- GSTA1 (glutathione S-transferase alpha 1)
- XRCC1 (X-ray repair cross complementing 1)
- MIR22 (microRNA 22)
- TP53BP1 (tumor protein p53 binding protein 1)
- RPA1 (replication protein A1)
- MDM2 (MDM2 proto-oncogene)
- YARS1 (tyrosyl-tRNA synthetase 1)
- DMC1 (DNA meiotic recombinase 1)
- REV1 (REV1 DNA directed polymerase)
- CHEK2 (checkpoint kinase 2)
- GSTT1 (glutathione S-transferase theta 1)
